Organism: Candida dubliniensis CD36
Source: Gene Ontology annotations
Aspect: biological process
Evidence codes: IEA electronic annotation

Genes annotated directly (2):
- GCN1 (Gcn1p): acts upstream of or within, IEA
- GCN2 (serine/threonine-protein kinase): acts upstream of or within, IEA

GO term: mitotic G1 DNA damage checkpoint signaling
A signal transduction process that contributes to a mitotic cell cycle G1/S transition DNA damage checkpoint.
Identifier: GO:0031571
Synonyms: intracellular signal transduction involved in G1 DNA damage checkpoint; intracellular signal transduction involved in G1/S DNA damage checkpoint; intracellular signal transduction pathway involved in G1 DNA damage checkpoint; intracellular signal transduction pathway involved in G1/S DNA damage checkpoint; intracellular signaling cascade involved in G1 DNA damage checkpoint; intracellular signaling cascade involved in G1/S DNA damage checkpoint
Parent terms: is a mitotic DNA damage checkpoint signaling; is a mitotic G1/S transition checkpoint signaling
